DCC mediated attractive signaling
Rattus norvegicus, Reactome, Enrichment Map gene sets

Identifier: 10185279
Note: members projected from human orthologs

Genes (8):
Cdc42 Dcc Fyn Nck1 Ptk2 Rac1 Src Trio
